PMC2722023__F4
Homo sapiens, Harmonizome dataset PFOCR Pathway Figure Associations 2024

Genome-Wide mRNA Expression Analysis of Hepatic Adaptation to High-Fat Diets Reveals Switch from an Inflammatory to Steatotic Transcriptional Program (Pathway Figure Optical Character Recognition, )

Study: PMC2722023
Link: https://pfocr.wikipathways.org/figures/PMC2722023__F4.html
Set type: pathway
Association: protein-pathway associations extracted from figures in published literature
Measurement: association by literature curation

Genes (60):
- AACS (acetoacetyl-CoA synthetase)
- ACLY (ATP citrate lyase)
- ACOX1 (acyl-CoA oxidase 1)
- ALDH1B1 (aldehyde dehydrogenase 1 family member B1)
- ALDOC (aldolase, fructose-bisphosphate C)
- ANXA13 (annexin A13)
- AP2A2 (adaptor related protein complex 2 subunit alpha 2)
- ARF6 (ARF GTPase 6)
- ARFGAP1 (ARF GTPase activating protein 1)
- ASAH2 (N-acylsphingosine amidohydrolase 2)
- BAG4 (BAG cochaperone 4)
- BMPR1B (bone morphogenetic protein receptor type 1B)
- C2 (complement C2)
- CHAC1 (ChaC glutathione specific gamma-glutamylcyclotransferase 1)
- CIDEC (cell death inducing DFFA like effector c)
- CLINT1 (clathrin interactor 1)
- CRAT (carnitine O-acetyltransferase)
- ENPP1 (ectonucleotide pyrophosphatase/phosphodiesterase 1)
- EXOC5 (exocyst complex component 5)
- FKBP5 (FKBP prolyl isomerase 5)
- G0S2 (G0/G1 switch 2)
- GBE1 (1,4-alpha-glucan branching enzyme 1)
- GGA2 (golgi associated, gamma adaptin ear containing, ARF binding protein 2)
- HMGCR (3-hydroxy-3-methylglutaryl-CoA reductase)
- HYOU1 (hypoxia up-regulated 1)
- IKBKE (inhibitor of nuclear factor kappa B kinase subunit epsilon)
- IKBKG (inhibitor of nuclear factor kappa B kinase regulatory subunit gamma)
- IRAK4 (interleukin 1 receptor associated kinase 4)
- KHK (ketohexokinase)
- KIFC3 (kinesin family member C3)
- LPXN (leupaxin)
- MASP2 (MBL associated serine protease 2)
- MLXIPL (MLX interacting protein like)
- MYD88 (MYD88 innate immune signal transduction adaptor)
- MYH14 (myosin heavy chain 14)
- NME1 (NME/NM23 nucleoside diphosphate kinase 1)
- ORM1 (orosomucoid 1)
- PDGFC (platelet derived growth factor C)
- PMVK (phosphomevalonate kinase)
- PPARG (peroxisome proliferator activated receptor gamma)
- PRODH (proline dehydrogenase 1)
- RALA (RAS like proto-oncogene A)
- RASA3 (RAS p21 protein activator 3)
- RBP1 (retinol binding protein 1)
- RDH11 (retinol dehydrogenase 11)
- RET (ret proto-oncogene)
- RGL2 (ral guanine nucleotide dissociation stimulator like 2)
- RGS2 (regulator of G protein signaling 2)
- RSAD2 (radical S-adenosyl methionine domain containing 2)
- SLC7A7 (solute carrier family 7 member 7)
- SNAP29 (synaptosome associated protein 29)
- SORBS2 (sorbin and SH3 domain containing 2)
- SREBF1 (sterol regulatory element binding transcription factor 1)
- SREBF2 (sterol regulatory element binding transcription factor 2)
- STAP2 (signal transducing adaptor family member 2)
- TMED3 (transmembrane p24 trafficking protein 3)
- TMEM97 (transmembrane protein 97)
- TNFAIP8 (TNF alpha induced protein 8)
- TNFRSF19 (TNF receptor superfamily member 19)
- VNN1 (vanin 1)
